# antioxidant activity

Organism: Xenopus tropicalis
Source: Gene Ontology annotations
Aspect: molecular function
Evidence codes: IBA biological aspect of ancestor; IEA electronic annotation; ISS sequence or structural similarity

Inhibition of the reactions brought about by dioxygen (O2) or peroxides. Usually the antioxidant is effective because it can itself be more easily oxidized than the substance protected. The term is often applied to components that can trap free radicals, thereby breaking the chain reaction that normally leads to extensive biological damage.

Genes annotated directly (2):
- prxl2a (peroxiredoxin like 2A): enables, IBA
- ubiad1 (UbiA prenyltransferase domain containing 1): enables, ISS

Genes annotated directly: enables, IEA (5):
- prdx2 (peroxiredoxin 2)
- prdx3 (peroxiredoxin 3)
- prdx6 (peroxiredoxin 6)
- prdx4 (peroxiredoxin 4)
- prdx1 (peroxiredoxin 1)

Further genes annotated to more specific terms (45):
alox5ap, cat, cat.2, cat.3, clic1, cp, cygb, duox1, duox2, epx, gby, gpx1, gpx2, gpx3, gpx4, gpx7, gpx8, gsr, gstk1, gsto1, gsto2, LOC100127860, LOC100494804, LOC100498331, ltc4s,
ltc4s.2, mgst2, mgst3, mpo, nxn, prdx5, ptgs1, ptgs2, pxdn, selenot, sod1, sod2, sod3, srxn1, tlr12, tpo, txnrd1, txnrd2, txnrd3, XB5796436

Identifier: GO:0016209
Parent terms: is a molecular_function
Child terms with annotated genes: glutathione-disulfide reductase (NADPH) activity (4); peroxidase activity (34); superoxide dismutase activity (5); thioredoxin-disulfide reductase (NADPH) activity (5); sulfiredoxin activity (1); glutathione dehydrogenase (ascorbate) activity (5)
